Organism: Homo sapiens
Source: Harmonizome dataset HuGE Navigator Gene-Phenotype Associations
Set type: phenotype
Association: gene-phenotype associations by automated GWAS curation
Measurement: genetic association by text-mining

Genes (5):
LIG4, STAT6, TNFSF13B, IRS2, PTPRC

Set: Ascariasis
A parasitic helminthiasis infectious disease that involves infection of the intestine with the nematode Ascaris lumbricoides. Larvae migrating through the lungs cause cough, wheezing and hemoptysis. Bowel or biliary obstruction causes cramping abdominal pain, nausea, and vomiting. Peritonitis, enlargement of the liver or spleen, toxicity and pneumonia are observed when larvae get into the portal circulation. (Human Disease Ontology, DOID_456)
